Organism: Homo sapiens
Source: Harmonizome dataset PFOCR Pathway Figure Associations 2023
Set type: pathway

Genes (16):
- ABCA7 (ATP binding cassette subfamily A member 7)
- APCS (amyloid P component, serum)
- APOC3 (apolipoprotein C3)
- C3 (complement C3)
- C4A (complement C4A (Chido/Rodgers blood group))
- C4B (complement C4B (Chido/Rodgers blood group))
- GSN (gelsolin)
- HBB (hemoglobin subunit beta)
- HBD (hemoglobin subunit delta)
- HP (haptoglobin)
- HPR (haptoglobin-related protein)
- HRG (histidine rich glycoprotein)
- RBP7 (retinol binding protein 7)
- SERPINA1 (serpin family A member 1)
- SERPINA3 (serpin family A member 3)
- SERPINC1 (serpin family C member 1)

Gene list: PMC3140475__F5
Proteomic Biomarkers for Acute Interstitial Lung Disease in Gefitinib-Treated Japanese Lung Cancer Patients (Pathway Figure Optical Character Recognition, )
Study: PMC3140475
Link: https://pfocr.wikipathways.org/figures/PMC3140475__F5.html
